Organism: Homo sapiens
Source: Enrichr library Rummagene signatures
Set type: gene sets mined from supplementary tables of open-access papers
Resource: https://rummagene.com/

Labelled down (720):
AASDHPPT, ABCF2, ABCF2-H2BK1, ACO2, ACTB, ACTN1, AGTRAP, AHCY, AK4, AK4P3, AKIRIN2, AKR1C1, AKR1C2, AKR1C3, AKR1C4, ALDH7A1, ALG13, AMD1, AMMECR1, ANAPC16, ANAPC5, ANAPC7, ANKRD39, ANLN, ANP32A,
ANP32CP, ANP32E, ANXA1, ANXA11, AP1M2, AP1S1, AP1S3, AP2M1, APC, APEX1, API5, AQP1, ARF4, ARFIP1, ARHGDIA, ARL6IP5, ARMCX2, ARMCX6, ARPC5, ARPP19, ASB2, ASF1A, ASNSD1, ATG5, ATL2,
ATP5MC3, ATP5MF, ATP5MG, ATP5MGL, ATP5MJ, ATP5PD, ATP5PO, ATP6V0D1, ATP6V0E1, ATP6V1C1, AURKA, BANF1, BCAP29, BCAP31, BCAS2, BLVRA, BNIP3, BOP1, BRK1, BUB1, BUB3, C1D, C1QBP, CALM1, CALM2,
CALM3, CALR, CAPG, CAPZA2, CAPZB, CARHSP1, CASP2, CAVIN1, CBX3, CCNA2, CCNB1, CCND1, CD164, CD44, CD46, CD47, CD63, CDC123, CDC16, CDC20, CDC42, CDC6, CDCA3, CDCA7, CDCA8,
CDH6, CDK1, CDK2, CENPA, CENPN, CENPS, CENPS-CORT, CENPU, CENPW, CEP63, CFB, CFL1, CHCHD10, CHMP2B, CHURC1, CIB1, CISD1, CKB, CKLF, CLDN2, CLIC4, CMPK1, CNBP, CNDP2, CNIH4,
CNOT10, CNOT9, COA3, COMMD8, COPB1, COPS5, COPS6, CORO1C, COTL1, COX4I1, COX7A2, COX7A2P2, CPLX1, CPSF2, CPSF6, CRIP1, CRIP2, CRIPT, CRLS1, CRYAB, CRYZ, CRYZL1, CTBP1, CTDSPL2, CTNNB1,
CTSL, CTSV, DAD1, DCK, DDX1, DDX18, DEPDC7, DFFA, DHFR, DHFR2, DHRS1, DKC1, DLD, DLG2, DLGAP5, DNAJC19, DNER, DONSON, DPP3, DPY19L1, DPY30, DRC8, DSTN, DTL, DTYMK,
DUT, DYNLL1, DYNLL2, DYNLT1, DYNLT3, EBNA1BP2, EBPL, EEF1D, EGLN1, EID1, EIF1AX, EIF1AY, EIF2S1, EIF2S3, EIF2S3B, EIF5A, EIF5AL1, EIF5B, ELAVL1, ELF4, ELOC, EMC7, EML1, ENO1, ENO3,
EPB41L1, EPCAM, EPHA7, ERCC6L, ERGIC2, ERH, ERI2, ERO1A, EWSR1, EZH2, FABP5, FABP5P3, FAM107B, FAM162A, FAM216A, FARSA, FBXO32, FBXO9, FDPS, FKBP11, FKBP1A, FKBP1C, FKBP3, FLVCR1, FMC1,
FMC1-LUC7L2, FTL, FUS, G2E3, G3BP1, G3BP2, GALK2, GALNT7, GATC, GATM, GCSH, GEMIN2, GID4, GINS1, GINS4, GLRX2, GLRX3, GLT8D1, GMDS, GMNN, GMPS, GNAI1, GNB1, GNG5, GNG5B,
GNPDA2, GPD2, GPX1, GSKIP, GSTO1, GTF3C6, H2AZ1, HACD2, HACD3, HAT1, HAUS1, HAUS2, HAUS7, HDAC2, HDGF, HEBP1, HEBP2, HINT3, HIPK2, HIRIP3, HMGB1, HMGB3, HMGN3, HNRNPAB, HNRNPD,
HNRNPM, HNRNPR, HNRNPU, HOOK1, HOXB7, HPRT1, HPSE, HS6ST2, HSPA9, HTATSF1, IDH3A, IDH3B, IDH3G, IGFBP3, IMMP1L, INHBC, INO80B, IPO5, ISCA1, ISCA2, ITGB1BP1, JPT1, JTB, KDSR, KGD4,
KIF20A, KLF13, KPNA2, KPNA3, KPNB1, KRT8, LACTB2, LAP3, LBHD1, LCORL, LDOC1, LEO1, LIAS, LRRC59, LSM3, LSM5, LSM7, LTBP3, LUC7L2, LYAR, LYPD1, LYSET, LYSMD2, LYZ, LZIC,
MACROH2A1, MAD2L1, MAGOH, MAGOHB, MAGT1, MAP1B, MAP3K20, MAPK1, MAX, MBD4, MBNL1, MCFD2, MCM5, MCTS1, MCUR1, MDH1, MDP1, MEMO1, MET, MFN2, MGST1, MICOS10, MICOS13, MIS18A, MIX23,
MLF1, MMGT1, MND1, MOB1A, MORF4L1, MORF4L2, MPLKIP, MRPL1, MRPL19, MRPL2, MRPL27, MRPL42, MRPL46, MRPL58, MRPS11, MRPS14, MRPS16, MRPS17, MRPS23, MRPS30, MRPS33, MRPS35, MTFR2, MTREX, MYCBP,
MYO6, NAA10, NAA15, NAA50, NAPA, NAXE, NCAPG2, NCBP1, NDC80, NDUFA13, NDUFAB1, NDUFB2, NDUFB7, NDUFB8, NHP2, NLK, NME1, NME7, NOP16, NPM1, NQO1, NSF, NSFL1C, NSG1, NT5DC1,
NUDT3, NUP205, NUP43, NUSAP1, NUTF2, OAZ1, OCIAD2, ORMDL2, OST4, OTUB2, P4HB, PA2G4, PABIR2, PAPOLA, PARK7, PARVB, PBDC1, PBRM1, PCBD2, PCCB, PCDH9, PCLAF, PCMT1, PDCD2, PDCL3,
PDHB, PDLIM5, PDLIM7, PDSS1, PDZK1IP1, PEBP1, PEX3, PFN1, PGAM1, PGAM4, PGD, PGK1, PGRMC1, PHB1, PHYHIPL, PICALM, PIGF, PIGP, PIN4, PLP2, PLSCR1, PLXDC2, PMPCB, PNN, PNO1,
POLE4, POLR2G, PPA2, PPIB, PPID, PPP1R7, PPP2R1A, PPP2R5C, PPP4R2, PQBP1, PRC1, PRDX5, PRIM2, PRKAA1, PRKAB1, PRKAR1A, PRMT5, PROSER1, PRPF3, PRPF38A, PRPS1, PSENEN, PSMA3, PSMA4, PSMA5,
PSMB1, PSMB3, PSMB8, PSMC2, PSMD1, PSMD13, PSMD8, PSME2, PSME3, PSMF1, PSMG4, PTDSS1, PTMA, PTPRK, PWP1, RAB27B, RAB28, RAB4A, RAB7A, RABAC1, RABEP2, RABL3, RAD23B, RAN, RANGRF,
RBIS, RBM12, RBM14, RBM14-RBM4, RBM42, RBPMS, RBX1, RCN2, RDH10, REEP5, RER1, RETREG2, RHOA, RIOK2, RNASET2, RNF128, RNF181, ROMO1, RPA2, RPE, RPEL1, RPL36A, RPL36AL, RPRD1A, RPS19,
RTCA, RTN4, RUMY1, RUMY2, RUMY3, RUMY4, RUNX1T1, S100A11, S100A13, SAR1A, SAR1B, SAYSD1, SBDS, SDC2, SDHB, SDHC, SEC11A, SEC22B, SEC23A, SELENOH, SELENOS, SELENOT, SEPTIN11, SEPTIN7, SERBP1,
SERPINE2, SERPINI1, SF3A2, SFN, SFT2D1, SFXN1, SGO2, SH3BGRL, SH3BGRL3, SIVA1, SKIC3, SLAIN1, SLC10A3, SLC16A1, SLC16A3, SLC25A11, SLC25A15, SLC25A39, SLC29A1, SLC35F6, SLC39A8, SLC44A4, SLC4A4, SMAD9, SMARCA1,
SMARCA4, SMARCA5, SMIM20, SMIM7, SNRNP27, SNRPB, SNRPD2, SNRPE, SNRPG, SNRPGP15, SNRPN, SNURF, SNX1, SNX2, SOAT1, SPC25, SPINT2, SPP1, SRD5A3, SRM, SRP19, SRP9, SRPRB, SRSF1, SRSF2,
SRSF3, SRSF9, SS18, SSB, SSBP1, SSR1, SSR3, ST7, STEAP1, STEAP1B, STK26, STK39, STRN, STYX, SUB1, SUCLA2, SUCLG2, SUMO3, SUSD5, SYNCRIP, SYPL1, TAF12, TAF13, TAGLN, TAGLN2,
TASOR2, TAX1BP3, TCF4, TEX30, TFAM, TFRC, THOC7, TIMM10, TIMM17A, TIPIN, TK1, TM9SF1, TMBIM4, TMBIM6, TMED10, TMED2, TMEM14A, TMEM14B, TMEM14C, TMEM14DP, TMEM14EP, TMEM243, TMEM258, TMEM33, TMEM97,
TMPO, TMX1, TNFRSF21, TNPO1, TOMM5, TOP2A, TOX4, TPI1, TPM1, TPM3, TPM4, TRA2B, TREX2, TRIM27, TSLIG3B, TSN, TSPAN6, TSR1, TTK, TUBB, TUBB6, TUBG1, TWF1, TXN, TXNDC15,
TXNDC17, TXNDC9, U2AF2, UBE2A, UBE2D1, UBE2I, UBE2K, UBE2L3, UBE2L5, UBE2M, UBE2N, UBE2NL, UBE2S, UBFD1, UBQLN2, UCHL3, UCHL5, UGT8, UMPS, UQCC2, UQCRB, UQCRC1, URI1, USP1, UTP14A,
UTP14C, VARS1, VCP, VDAC3, VMA21, VPS35, WDR41, WDR77, YBX3, YIF1A, YWHAE, YWHAH, YWHAQ, ZCCHC10, ZMAT2, ZMYM6, ZNF518A, ZNF593, ZNRD2, ZWILCH

Set: PMC7454314-supplementary File S2 (Degs) bbaa173.xlsx-Down Regulated-SARS-CoV
Study: PMC7454314
